Organism: Homo sapiens
Source: Enrichr library Rare Diseases AutoRIF Gene Lists
Set type: genes associated with a disease
Resource: https://amp.pharm.mssm.edu/geneshot/

Genes (16):
- AGA (aspartylglucosaminidase)
- AQP4 (aquaporin 4)
- BCR (BCR activator of RhoGEF and GTPase)
- C5 (complement C5)
- C6 (complement C6)
- C7 (complement C7)
- CHIA (chitinase acidic)
- CRP (C-reactive protein)
- EBP (EBP cholestenol delta-isomerase)
- ENAM (enamelin)
- LBP (lipopolysaccharide binding protein)
- MARCO (macrophage receptor with collagenous structure)
- MSN (moesin)
- NSF (N-ethylmaleimide sensitive factor, vesicle fusing ATPase)
- POLE (DNA polymerase epsilon, catalytic subunit)
- SACS (sacsin molecular chaperone)

Gene set: Tarlov cysts
